Set: regulation of transferase activity (GO:0051338)
Species: Caenorhabditis elegans
Database: WormEnrichr library GO Biological Process GeneRIF Predicted zscore
Set type: genes predicted for the term from their co-expression with genes already linked to it

Genes (200):
Y39G10AR.11, F54C8.6, egl-27, cls-3, sea-2, jip-1, lron-11, unc-16, sipa-1, sax-7, rga-9, syd-2, F28C1.3, Y54G2A.26, unc-79, unc-44, F26F12.3, dyn-1, toca-1, daf-3, tpa-1, plx-2, ptp-3, unc-13, ctbp-1,
twk-2, mig-38, spc-1, rgs-6, egl-4, bug-1, F28E10.1, dip-2, T28D6.4, smp-1, W06H8.6, sup-37, Y43F8C.3, mapk-15, fln-2, T28B11.1, cam-1, lst-6, hda-4, F07C6.4, gbb-1, madd-2, apa-2, zoo-1, cpna-5,
egl-10, lrp-2, egl-2, dpy-21, par-1, aex-3, unc-80, K05F1.6, unc-26, ephx-1, nrx-1, afd-1, unc-41, daf-1, bris-1, plx-1, nlr-1, Y73F8A.5, let-526, csnk-1, magi-1, unc-2, csk-1, cla-1, dgk-3,
pqn-87, frm-7, syg-1, coh-1, sma-9, dlg-1, daf-19, T04C9.1, mnk-1, pkc-1, rho-1, W03G11.4, mca-3, hmr-1, zag-1, unc-18, F39C12.1, tub-2, unc-10, osm-1, kpc-1, ddr-1, jnk-1, ten-1, nsy-1,
toe-4, B0198.3, daf-5, rbc-2, pis-1, unc-51, ldb-1, gpb-1, shn-1, nhl-2, qui-1, C06B8.7, Y64G10A.7, nhr-1, pqn-41, dgk-1, zfp-1, plc-1, rbf-1, akap-1, gogo-1, set-16, gck-4, syg-2, olrn-1,
K09F5.6, mig-39, unc-40, gfrl-1, phkb-1, unc-33, syd-1, grk-1, F32B5.7, unc-73, jmjd-3.1, sax-3, frl-1, cbp-1, F10E7.9, lin-59, lit-1, unc-34, egl-30, cdh-1, sam-10, let-711, let-765, fnip-2, max-1,
ssl-1, vab-1, rbc-1, daf-4, set-19, mpz-1, F33G12.6, chd-7, wdfy-3, unc-53, dys-1, rpm-1, miz-1, unc-103, dep-1, pitp-1, R04E5.8, scd-1, trk-1, hif-1, cnt-2, jac-1, ZK287.1, lin-17, rpi-2,
zfh-2, cfi-1, din-1, tol-1, hecd-1, unc-70, ddr-2, slo-1, wnk-1, vps-50, gei-8, egl-19, che-3, K10C3.4, M02E1.1, ptp-1, lin-14, fmil-1, myrf-2, bam-2, frm-3, Y50D7A.8, sad-1, pac-1, ncam-1
